Myeloid/lymphoid neoplasm associated with PDGFRA rearrangement ORPHA:168947
Homo sapiens, Enrichr library Orphanet Augmented 2021

Set type: genes associated with a disease
Resource: http://www.orphadata.org/

Genes (101):
- ABCA8 (ATP binding cassette subfamily A member 8)
- ACTA2 (actin alpha 2, smooth muscle)
- ADAM33 (ADAM metallopeptidase domain 33)
- ADAMTS2 (ADAM metallopeptidase with thrombospondin type 1 motif 2)
- ADAMTS5 (ADAM metallopeptidase with thrombospondin type 1 motif 5)
- ADAMTSL1 (ADAMTS like 1)
- ADGRL4 (adhesion G protein-coupled receptor L4)
- ANGPTL2 (angiopoietin like 2)
- ASPN (asporin)
- BGN (biglycan)
- C1QTNF5 (C1q and TNF related 5)
- C1R (complement C1r)
- C1S (complement C1s)
- CCDC80 (coiled-coil domain containing 80)
- CCN4 (cellular communication network factor 4)
- CDH11 (cadherin 11)
- COL14A1 (collagen type XIV alpha 1 chain)
- COL15A1 (collagen type XV alpha 1 chain)
- COL16A1 (collagen type XVI alpha 1 chain)
- COL1A1 (collagen type I alpha 1 chain)
- COL1A2 (collagen type I alpha 2 chain)
- COL3A1 (collagen type III alpha 1 chain)
- COL4A1 (collagen type IV alpha 1 chain)
- COL5A2 (collagen type V alpha 2 chain)
- COL6A3 (collagen type VI alpha 3 chain)
- CRYAB (crystallin alpha B)
- CXCL12 (C-X-C motif chemokine ligand 12)
- DAAM2 (dishevelled associated activator of morphogenesis 2)
- DCN (decorin)
- DDR2 (discoidin domain receptor tyrosine kinase 2)
- DKK3 (dickkopf Wnt signaling pathway inhibitor 3)
- DPT (dermatopontin)
- EDNRA (endothelin receptor type A)
- ELN (elastin)
- ENPP2 (ectonucleotide pyrophosphatase/phosphodiesterase 2)
- FAP (fibroblast activation protein alpha)
- FBN1 (fibrillin 1)
- FBXL7 (F-box and leucine rich repeat protein 7)
- FGF7 (fibroblast growth factor 7)
- FIBIN (fin bud initiation factor homolog)
- FMOD (fibromodulin)
- FNDC1 (fibronectin type III domain containing 1)
- FRZB (frizzled related protein)
- FSTL1 (follistatin like 1)
- GALNT15 (polypeptide N-acetylgalactosaminyltransferase 15)
- GJA1 (gap junction protein alpha 1)
- GRIA3 (glutamate ionotropic receptor AMPA type subunit 3)
- HEPH (hephaestin)
- HSPB6 (heat shock protein family B (small) member 6)
- IGFBP5 (insulin like growth factor binding protein 5)
- ISLR (immunoglobulin superfamily containing leucine rich repeat)
- ITGA8 (integrin subunit alpha 8)
- LAMA2 (laminin subunit alpha 2)
- LAMA4 (laminin subunit alpha 4)
- LDB2 (LIM domain binding 2)
- LHFPL6 (LHFPL tetraspan subfamily member 6)
- LMOD1 (leiomodin 1)
- LUM (lumican)
- MASP1 (MBL associated serine protease 1)
- MEDAG (mesenteric estrogen dependent adipogenesis)
- MFAP4 (microfibril associated protein 4)
- MMP2 (matrix metallopeptidase 2)
- MRGPRF (MAS related GPR family member F)
- MXRA5 (matrix remodeling associated 5)
- MYLK (myosin light chain kinase)
- NID2 (nidogen 2)
- NTM (neurotrimin)
- OLFML3 (olfactomedin like 3)
- PAMR1 (peptidase domain containing associated with muscle regeneration 1)
- PCDH18 (protocadherin 18)
- PDGFRA (platelet derived growth factor receptor alpha)
- PDGFRB (platelet derived growth factor receptor beta)
- PDZRN3 (PDZ domain containing ring finger 3)
- PLPP3 (phospholipid phosphatase 3)
- PLPPR4 (phospholipid phosphatase related 4)
- PODN (podocan)
- POSTN (periostin)
- PRKG1 (protein kinase cGMP-dependent 1)
- PRRX1 (paired related homeobox 1)
- PTN (pleiotrophin)
- RASL12 (RAS like family 12)
- RHOJ (ras homolog family member J)
- RUNX1T1 (RUNX1 partner transcriptional co-repressor 1)
- SEMA5A (semaphorin 5A)
- SEMA6D (semaphorin 6D)
- SGCD (sarcoglycan delta)
- SGIP1 (SH3GL interacting endocytic adaptor 1)
- SLIT3 (slit guidance ligand 3)
- SPARC (secreted protein acidic and cysteine rich)
- SPARCL1 (SPARC like 1)
- SULF1 (sulfatase 1)
- SVEP1 (sushi, von Willebrand factor type A, EGF and pentraxin domain containing 1)
- SYNPO2 (synaptopodin 2)
- TEK (TEK receptor tyrosine kinase)
- THBS2 (thrombospondin 2)
- THY1 (Thy-1 cell surface antigen)
- TIMP3 (TIMP metallopeptidase inhibitor 3)
- TMEM100 (transmembrane protein 100)
- TMEM47 (transmembrane protein 47)
- VCAM1 (vascular cell adhesion molecule 1)
- VSTM4 (V-set and transmembrane domain containing 4)
